Disease: autosomal dominant intellectual developmental disorder 74
Species: Mus musculus
Database: Alliance of Genome Resources disease annotations
Description: An autosomal dominant intellectual developmental disorder characterized by global developmental delay, including delay of gross and fine motor skills and speech delay, and variable subtle dysmorphic facial features that has material basis in heterozygous mutation in the HNRNPC gene on chromosome 14q11.
Identifier: DOID:0061047
Synonyms: MRD74
Parent terms: is a autosomal dominant intellectual developmental disorder
Evidence codes: IEA electronic annotation

Associated genes (1):
- Hnrnpc (heterogeneous nuclear ribonucleoprotein C): implicated via orthology, IEA based on HNRNPC (Hsa)
